GO0006473 protein acetylation
Homo sapiens, miEAA, miRWalk GO mature

microRNAs (32):
hsa-miR-106b-3p, hsa-miR-106b-5p, hsa-miR-124-3p, hsa-miR-132-3p, hsa-miR-146a-5p, hsa-miR-153-3p, hsa-miR-15a-5p, hsa-miR-181a-5p, hsa-miR-181b-5p, hsa-miR-182-5p, hsa-miR-183-5p, hsa-miR-186-5p, hsa-miR-192-5p, hsa-miR-196a-5p, hsa-miR-19a-3p, hsa-miR-19b-3p, hsa-miR-215-5p, hsa-miR-223-3p, hsa-miR-25-3p, hsa-miR-26b-5p, hsa-miR-27a-3p, hsa-miR-296-3p, hsa-miR-32-5p, hsa-miR-335-5p, hsa-miR-383-5p,
hsa-miR-615-3p, hsa-miR-650, hsa-miR-9-5p, hsa-miR-92a-3p, hsa-miR-93-5p, hsa-miR-96-5p, hsa-miR-98-5p
